Organism: Caenorhabditis elegans
Source: WormEnrichr library GO Cellular Component GeneRIF Predicted zscore
Set type: genes predicted for the term from their co-expression with genes already linked to it

Genes (200):
ani-1, ani-2, apc-1, apr-1, ari-1.4, aspm-1, athp-1, athp-2, bltp-2, bmk-1, brf-1, C08F8.3, C28A5.1, C30G12.6, C49F5.6, C50B6.3, C50F2.2, cdc-25.1, cdt-2, cep-1, citk-2, cku-70, clk-2, cpb-3, crml-1,
ctf-4, cye-1, cyk-4, czw-1, D1044.6, deps-1, dna-2, dnsn-1, dog-1, drp-1, drsh-1, dsb-2, dscc-1, dsh-2, duo-1, duo-3, dut-1, ect-2, efl-1, egg-3, emb-5, eri-1, F25G6.9, F26G1.1, F33E11.3,
F46B6.5, F54E12.2, F56C9.6, gla-3, gld-3, gldr-2, glh-3, glp-1, gon-14, gon-4, gsox-1, H04D03.2, H31G24.3, hcp-1, hcp-2, hcp-4, hcp-6, heri-1, him-1, him-17, him-6, hira-1, hpo-40, hrde-1, hrpk-2,
hsr-9, htp-3, icp-1, ifet-1, ima-2, immt-2, ints-2, ints-4, ints-7, isw-1, K09E3.7, K12D12.5, klc-1, klp-19, lex-1, lotr-1, mbtr-1, mcm-10, mcm-2, mcm-3, mcm-4, mcm-7, meg-4, mel-28, memi-1,
mes-4, met-2, mip-1, mip-2, mre-11, msh-2, msh-6, mut-7, nasp-2, natc-1, nefr-1, nemp-1, nmy-2, nop-1, nos-1, npp-10, npp-14, npp-15, npp-21, npp-3, npp-5, npp-6, npp-8, ntl-2.2, orc-1,
orc-4, pash-1, pgap-1, pid-5, pig-1, plk-1, pold-1, pole-1, polq-1, pqn-59, puf-8, R09A8.2, R119.1, rad-51, rad-54.L, rcor-1, rev-3, rga-3, rif-1.1, rmh-1, rnr-1, rod-1, rrf-3, rsa-2, rtel-1,
scc-1, sep-1, set-24, sin-3, smc-3, smc-4, smc-5, smc-6, smgl-2, snpc-1.2, snpc-4, spd-2, spd-5, spt-16, srgp-1, such-1, sumv-1, sun-1, T05F1.2, T07C4.3, T12C9.7, T16G12.6, T24D1.2, T26A5.2, tbc-2,
tbcd-1, tim-1, top-2, trcs-2, ubq-1, ubr-5, ufd-3, ulp-2, usip-1, W06B4.1, wago-1, wdr-5.3, wee-1.3, wrn-1, xnd-1, xpf-1, Y24F12A.1, Y43E12A.3, ythc-2, zen-4, zif-1, zim-3, zwl-1, zyg-12, zyg-9

Gene set: chromosomal region (GO:0098687)
